Organism: Homo sapiens
Source: DIANA-TarBase v9

Targets supported by Chimeric fragments (1):
LRRC58

Targets supported by HITS-CLIP (192):
ABI2, ADAM10, ADD1, ADK, AFDN, AFF4, AGPAT4, AKAP6, AKR7A2, ANKRD44, ANO10, ARFGAP1, ARHGAP32, ARLN, ATP1A1, ATP1A2, ATP1A3, ATP5F1B, ATP6V1G1, B3GAT1, BCL2L2, BCL2L2-PABPN1, BHLHE22, BRCC3, BRD1,
BTBD3, CCDC50, CCND2, CD24, CDH13, CDK12, CHD8, CHD9, CLTC, COMT, COPS3, CPD, CREB1, CSRNP3, CTNND2, CUL7, DCC, DDX23, DISP2, DMXL2, DNAAF4, DOLK, DPYSL5, ECPAS, ELP3,
ENC1, ENSG00000256566, ENSG00000262730, ENSG00000285505, ENSG00000285854, ENY2, FAF1, FAM135A, FAM217B, FASN, FAT3, FBN2, FBXO45, FN1, FOXR2, GAP43, GARS1, GIGYF1, GRAMD1A, HDAC4, HDHD5, HECTD4, HELLS, HERC1, HIF1AN,
HSPE1-MOB4, IGF2BP3, IGF2R, IKZF4, KAT6B, KDM5B, KHDC4, KIDINS220, KMT2C, LARP4B, LARS1, LBR, LIMK2, LRSAM1, LSAMP, LYSMD1, MAGED1, MAP2, MAPK8IP3, MARCHF1, MATCAP2, MBIP, MEAF6, MEF2C, MGAT4A,
MMP24, MT-CYB, MTURN, MYC, NCDN, NEO1, NEXMIF, NFASC, NIFK, NLGN1, NPTN, OSBP, PANK3, PCBP2, PCDH7, PCNX1, PELI1, PHF14, PKM, PLXNA2, PNMA2, POGZ, POU6F1, PPP1R3F, PRKDC,
PRPF4, PTPRD, PTPRZ1, QKI, RBM10, RHBDL3, RIMKLB, RNF216, RPL13A, RRM1, RUFY1, SEMA3D, SEMA6B, SEZ6L, SH2B1, SIK2, SLA, SLC5A3, SLC9A6, SLIT1, SMAD4, SMC1A, SMIM7, SNAP91, SOCS6,
SP1, SPTBN1, SSBP3, STK4, STMN1, STMN2, SYNCRIP, SYNE1, SYNE2, SYNRG, TAF3, TCF3, TFRC, THBS1, TIAM2, TMEM131, TP53I13, TP53INP1, TPM3, TRAM1L1, TRIO, UBA3, UBN2, UBQLN1, UBQLN2,
UBR5, UBXN7, UGGT1, USP1, USP14, UTRN, VPS13D, VPS41, WDFY3, WDR17, WEE1, YWHAE, ZBTB20, ZBTB37, ZFHX4, ZFP36L1, ZNF277

Targets supported by HITS-CLIP, PAR-CLIP (1):
- TRAPPC1 (trafficking protein particle complex subunit 1)

Targets supported by PAR-CLIP (49):
- NUFIP2 (nuclear FMR1 interacting protein 2)
- RNF11 (ring finger protein 11)
- ATXN2L (ataxin 2 like)
- EXTL3 (exostosin like glycosyltransferase 3)
- FTH1 (ferritin heavy chain 1)
- RAB14 (RAB14, member RAS oncogene family)
- NFXL1 (nuclear transcription factor, X-box binding like 1)
- SGMS1 (sphingomyelin synthase 1)
- BOLA3 (bolA family member 3)
- ZNF711 (ZFX family zinc finger ZNF711)
- DNAJB9 (DnaJ heat shock protein family (Hsp40) member B9)
- TIFAB (TIFA inhibitor)
- RAPGEF2 (Rap guanine nucleotide exchange factor 2)
- CASP8AP2 (caspase 8 associated protein 2)
- PCDHGA3 (protocadherin gamma subfamily A, 3)
- PHF13 (PHD finger protein 13)
- SATB1 (SATB homeobox 1)
- CYP26C1 (cytochrome P450 family 26 subfamily C member 1)
- LETM1 (leucine zipper and EF-hand containing transmembrane protein 1)
- MLF2 (myeloid leukemia factor 2)
- CTC1 (CST telomere replication complex component 1)
- EMILIN2 (elastin microfibril interfacer 2)
- APBB2 (amyloid beta precursor protein binding family B member 2)
- TNRC6A (trinucleotide repeat containing adaptor 6A)
- NUCLEOLIN (nucleolin multifunctional protein)
- CENPL (centromere protein L)
- SAMD8 (sterile alpha motif domain containing 8)
- EEF1G (eukaryotic translation elongation factor 1 gamma)
- MTNAP1 (mitochondrial nucleoid associated protein 1)
- NUP50 (nucleoporin 50)
- TMEM64 (transmembrane protein 64)
- KLHL15 (kelch like family member 15)
- STRAP (serine/threonine kinase receptor associated protein)
- ZBTB21 (zinc finger and BTB domain containing 21)
- SNX11 (sorting nexin 11)
- SBNO2 (strawberry notch homolog 2)
- ZSWIM1 (zinc finger SWIM-type containing 1)
- IRF2BP2 (interferon regulatory factor 2 binding protein 2)
- MAZ (MYC associated zinc finger protein)
- ZMYM1 (zinc finger MYM-type containing 1)
- HIVEP2 (HIVEP zinc finger 2)
- SARM1 (sterile alpha and TIR motif containing 1)
- CCND1 (cyclin D1)
- TCF19 (transcription factor 19)
- NACC1 (nucleus accumbens associated 1)
- BRD4 (bromodomain containing 4)
- SMCR8 (SMCR8-C9orf72 complex subunit)
- RFFL (ring finger and FYVE like domain containing E3 ubiquitin protein ligase)
- C1QBP (complement C1q binding protein)

microRNA: hsa-miR-3157-5p
